# anthranilate synthase complex

Organism: Arabidopsis thaliana
Source: Gene Ontology annotations
Aspect: cellular component
Evidence codes: NAS non-traceable author statement

A heterotetrameric enzyme complex made up of two components I and two components II. Catalyzes the formation of anthranilate, pyruvate and L-glutamate from chorismate and L-glutamine.

Genes annotated directly (2):
- ASA1 (anthranilate synthase alpha subunit 1): part of, NAS PMID:1392592
- ASA2 (anthranilate synthase 2): part of, NAS PMID:1392592

Identifier: GO:0005950
Parent terms: is a catalytic complex; part of cytoplasm
